Organism: Homo sapiens
Source: miEAA, miRPathDB GO Biological process mature

microRNAs (2):
- hsa-miR-1231
- hsa-miR-34c-5p

microRNA set: somatic hypermutation of immunoglobulin genes
